salt-sensitive hypertension
Rattus norvegicus, Rat Genome Database, Mammalian Phenotype annotations

sustained high blood pressure that is maintained with a normal or increase in the amount of salt consumed in the diet; blood pressure may return to normotensive with a low salt diet

Identifier: MP:0004217
Synonyms: salt-induced hypertension
Parent terms: is a hypertension

Genes whose perturbation gives this phenotype (38):
- Alms1 (ALMS1, centrosome and basal body associated protein): PMID:30385718
- Astn1 (astrotactin 1): PMID:24714719
- Brinp2 (BMP/retinoic acid inducible neural specific 2): PMID:24714719
- Btg2 (BTG anti-proliferation factor 2): PMID:23817491
- C3 (complement C3): PMID:30256128
- Ccl2 (C-C motif chemokine ligand 2): PMID:41833640
- Cd247 (Cd247 molecule): PMID:24343121
- Chi3l1 (chitinase 3 like 1): PMID:23460292
- Chit1 (chitinase 1): PMID:23460292
- Cop1 (COP1, E3 ubiquitin ligase): PMID:24714719
- Etnk2 (ethanolamine kinase 2): PMID:23460292
- Fmod (fibromodulin): PMID:23817491
- Gpr37l1 (G protein-coupled receptor 37-like 1): PMID:23460292
- Hsd11b2 (hydroxysteroid 11-beta dehydrogenase 2): PMID:26077568
- Ipo9 (importin 9): PMID:23460292
- Kcnj1 (potassium inwardly-rectifying channel, subfamily J, member 1): PMID:23753405
- Lgr6 (leucine-rich repeat-containing G protein-coupled receptor 6): PMID:23460292
- Mgat5 (alpha-1,6-mannosylglycoprotein 6-beta-N-acetylglucosaminyltransferase): PMID:21257920
- Mmp9 (matrix metallopeptidase 9): PMID:37423509
- Mybph (myosin binding protein H): PMID:23460292
- Ncf2 (neutrophil cytosolic factor 2): PMID:22326221
- Nckap5 (NCK-associated protein 5): PMID:21257920
- Nox4 (NADPH oxidase 4): PMID:26644237
- Optc (opticin): PMID:23817491
- Pappa2 (pappalysin 2): PMID:24714719
- Plekha6 (pleckstrin homology domain containing A6): PMID:23460292
- Plekha7 (pleckstrin homology domain containing A7): PMID:25136115
- Prelp (proline and arginine rich end leucine rich repeat protein): PMID:23817491
- Psme2-ps1 (proteasome activator subunit 2, pseudogene 1): PMID:21257920
- Ptprv (protein tyrosine phosphatase, receptor type, V): PMID:23460292
- Ren (renin): PMID:23817491
- Resp18 (regulated endocrine-specific protein 18): PMID:29570433
- Rnpep (arginyl aminopeptidase): PMID:23460292
- Sox13 (SRY-box transcription factor 13): PMID:23460292
- Syt2 (synaptotagmin 2): PMID:23460292
- Tmem163 (transmembrane protein 163): PMID:21257920
- Tnr (tenascin R): PMID:24714719
- Tuba1c-ps1 (tubulin, alpha 1C, pseudogene 1): PMID:21257920
